Gene set: TG(14:0/22:0/20:2n6)
Species: Homo sapiens
Database: Harmonizome dataset HMDB Metabolites of Enzymes
Link: http://www.hmdb.ca/metabolites/HMDB42228
Set type: metabolite
Association: protein-metabolite associations by manual literature curation
Measurement: association by literature curation

Genes (34):
APOA1 APOA4 APOA5 APOB APOC3 APOE CD36 CEL CES1 CETP CPT1A CPT1B CPT2 DGAT1 DGAT2 LIPA LIPC LIPE LIPF LIPG LPL MGLL MOGAT1 MOGAT2 MOGAT3
MTTP P4HB PLB1 PNLIP PNLIPRP1 PNLIPRP2 PNPLA3 PNPLA4 SLC27A1
